GO term: regulation of calcium import into the mitochondrion
Species: Mus musculus
Database: Gene Ontology annotations
Description: Any process that modulates the frequency, rate or extent of calcium import into the mitochondrion.
Identifier: GO:0110097
Parent terms: is a regulation of calcium ion transmembrane transport
Regulates: regulates calcium import into the mitochondrion
Child terms with annotated genes: negative regulation of calcium import into the mitochondrion (4)
Aspect: biological process
Evidence codes: IEA electronic annotation; IMP mutant phenotype; ISO sequence orthology; ISS sequence or structural similarity

Genes annotated directly (4):
- Afg3l2 (AFG3-like AAA ATPase 2): involved in, IMP PMID:22678058; IEA; ISO
- Psen2 (presenilin 2): involved in, ISS; ISO
- Slc25a23 (solute carrier family 25 (mitochondrial carrier; phosphate carrier), member 23): acts upstream of or within, IMP PMID:23344948
- Spg7 (SPG7, paraplegin matrix AAA peptidase subunit): involved in, ISS; IEA; ISO

Further genes annotated to more specific terms (4):
- Akt1 (Akt serine/threonine kinase 1)
- Mcub (mitochondrial calcium uniporter dominant negative beta subunit)
- Ucp2 (uncoupling protein 2 (mitochondrial, proton carrier))
- Vdac1 (voltage-dependent anion channel 1)
